Organism: Homo sapiens
Source: Harmonizome dataset GeneRIF Biological Term Annotations
Set type: biological term
Association: gene-biological term associations from literature-supported statements describing functions of genes
Measurement: association by literature curation

Genes (15):
- ADIPOQ (adiponectin, C1Q and collagen domain containing)
- CD40LG (CD40 ligand)
- CYP2C19 (cytochrome P450 family 2 subfamily C member 19)
- CYP3A4 (cytochrome P450 family 3 subfamily A member 4)
- LGALS3 (galectin 3)
- LRP1 (LDL receptor related protein 1)
- MAPK1 (mitogen-activated protein kinase 1)
- MAPK14 (mitogen-activated protein kinase 14)
- MAPK3 (mitogen-activated protein kinase 3)
- NOS3 (nitric oxide synthase 3)
- PDE3B (phosphodiesterase 3B)
- PLA2G7 (phospholipase A2 group VII)
- SELE (selectin E)
- SIRT1 (sirtuin 1)
- VASP (vasodilator stimulated phosphoprotein)

Set: cilostazol
A lactam that is 3,4-dihydroquinolin-2(1H)-one in which the hydrogen at position 6 is substiuted by a 4-(1-cyclohexyl-1H-tetrazol-5-yl)butoxy group. (Chemical Entities of Biological Interest Ontology, CHEBI_31401)
